microRNA set: Gm15406
Species: Mus musculus
Database: miEAA, NPInter precursor

microRNAs (3):
mmu-mir-132, mmu-mir-150, mmu-mir-212
